Organism: Homo sapiens
Source: Harmonizome dataset CM4AI U2OS Cell Map Protein Localization Assemblies
Set type: biological term
Association: protein-biological term associations from integrated AP-MS interactions and IF imaging
Measurement: association by data aggregation

Genes (7):
- ANKRD52 (ankyrin repeat domain 52)
- COA7 (cytochrome c oxidase assembly factor 7)
- GFER (growth factor, augmenter of liver regeneration)
- KIAA0232 (KIAA0232)
- PDK2 (pyruvate dehydrogenase kinase 2)
- TM2D3 (TM2 domain containing 3)
- ZNF223 (zinc finger protein 223)

Gene list: Mitochondrial Function and Regulation
